microRNA set: AFF4
Species: Homo sapiens
Database: miEAA, TransmiR Transcription factors precursor

microRNAs (130):
- hsa-mir-6886
- hsa-mir-4512
- hsa-mir-2116
- hsa-mir-937
- hsa-mir-6819
- hsa-mir-1307
- hsa-mir-4434
- hsa-mir-3646
- hsa-mir-5188
- hsa-mir-6796
- hsa-mir-4657
- hsa-mir-6835
- hsa-mir-6787
- hsa-mir-6849
- hsa-mir-4721
- hsa-mir-30e
- hsa-mir-6775
- hsa-mir-10392
- hsa-mir-3143
- hsa-mir-3650
- hsa-mir-10522
- hsa-mir-3912
- hsa-mir-6797
- hsa-mir-4751
- hsa-mir-155
- hsa-mir-5087
- hsa-mir-3190
- hsa-mir-3193
- hsa-mir-5094
- hsa-mir-5695
- hsa-mir-6857
- hsa-mir-6769a
- hsa-mir-4651
- hsa-mir-641
- hsa-mir-661
- hsa-mir-7111
- hsa-mir-3680-2
- hsa-mir-5009
- hsa-mir-7845
- hsa-mir-6755
- hsa-mir-1248
- hsa-mir-555
- hsa-mir-3913-1
- hsa-mir-20a
- hsa-mir-33b
- hsa-mir-30c-1
- hsa-mir-4263
- hsa-mir-6077
- hsa-mir-92a-1
- hsa-mir-1302-10
- hsa-mir-29b-2
- hsa-mir-1291
- hsa-mir-663a
- hsa-mir-29c
- hsa-mir-554
- hsa-mir-548d-1
- hsa-mir-4485
- hsa-mir-939
- hsa-mir-4449
- hsa-mir-4308
- hsa-mir-5047
- hsa-mir-4444-1
- hsa-mir-3913-2
- hsa-mir-10399
- hsa-mir-1244-1
- hsa-mir-21
- hsa-mir-5000
- hsa-mir-4660
- hsa-mir-148b
- hsa-mir-6859-3
- hsa-mir-19a
- hsa-mir-3128
- hsa-mir-583
- hsa-mir-3648-2
- hsa-mir-4727
- hsa-mir-191
- hsa-mir-4639
- hsa-mir-10397
- hsa-mir-6514
- hsa-mir-3198-2
- hsa-mir-4755
- hsa-mir-6776
- hsa-mir-6844
- hsa-mir-1304
- hsa-mir-6777
- hsa-mir-1234
- hsa-mir-18a
- hsa-mir-423
- hsa-mir-9898
- hsa-mir-616
- hsa-mir-3189
- hsa-mir-19b-1
- hsa-mir-6827
- hsa-mir-3917
- hsa-mir-8075
- hsa-mir-612
- hsa-mir-425
- hsa-mir-4514
- hsa-mir-320a
- hsa-mir-3188
- hsa-mir-10393
- hsa-mir-3652
- hsa-mir-3153
- hsa-mir-3662
- hsa-mir-17
- hsa-let-7i
- hsa-mir-3184
- hsa-mir-103a-1
- hsa-mir-3064
- hsa-mir-6766
- hsa-mir-2355
- hsa-mir-4666a
- hsa-mir-637
- hsa-mir-12136
- hsa-mir-6843
- hsa-mir-10396a
- hsa-mir-581
- hsa-mir-636
- hsa-mir-6850
- hsa-mir-4522
- hsa-mir-6848
- hsa-mir-146b
- hsa-mir-711
- hsa-mir-3615
- hsa-mir-623
- hsa-mir-3191
- hsa-mir-3138
- hsa-mir-4677
- hsa-mir-2909
- hsa-mir-7705
